Organism: Drosophila melanogaster
Source: FlyEnrichr library Anatomy GeneRIF Predicted zscore
Set type: genes predicted for the term from their co-expression with genes already linked to it

Genes (16):
- dlp (dally-like)
- pk (prickle)
- Wnt5 (Wnt oncogene analog 5)
- Inx2 (Innexin 2)
- kug (kugelei)
- Cirl (Calcium-independent receptor for alpha-latrotoxin)
- ci (cubitus interruptus)
- goe (gone early)
- Eph (Eph receptor tyrosine kinase)
- dally (division abnormally delayed)
- emc (extra macrochaetae)
- sano (serrano)
- fra (frazzled)
- Egfr (Epidermal growth factor receptor)
- ed (echinoid)
- sd (scalloped)

Set: perineurium
